C2CD4C (Homo sapiens): relations recorded in curated interaction databases

C2CD4C interacts with ARF6 (BioGRID) [PMID 34079125, 35844135]; ARL14 (BioGRID) [PMID 35844135]; ARL4C (BioGRID) [PMID 35844135]; CAV1 (BioGRID) [PMID 34079125]; CDC42 (BioGRID) [PMID 31871319]; CTDSPL (IntAct/BioGRID) [PMID 27880917]; DIRAS3 (BioGRID) [PMID 34079125]; KCNJ2 (IntAct) [PMID 32541000]; KRAS (BioGRID) [PMID 34079125]; LAMP1 (BioGRID) [PMID 34079125]; LAMP2 (BioGRID) [PMID 34079125]; OCLN (BioGRID) [PMID 34079125]; PTEN (BioGRID) [PMID 30631154]; RHOB (BioGRID) [PMID 34079125]; RHOT2 (BioGRID) [PMID 32877691].